Organism: Homo sapiens
Source: miEAA, miRTarBase mature

microRNAs (54):
- hsa-let-7b-5p
- hsa-miR-122-5p
- hsa-miR-1285-5p
- hsa-miR-1304-3p
- hsa-miR-130a-3p
- hsa-miR-130b-3p
- hsa-miR-143-5p
- hsa-miR-18a-3p
- hsa-miR-1913
- hsa-miR-192-5p
- hsa-miR-19b-3p
- hsa-miR-215-5p
- hsa-miR-216a-5p
- hsa-miR-301a-3p
- hsa-miR-301b-3p
- hsa-miR-302a-3p
- hsa-miR-302b-3p
- hsa-miR-302c-3p
- hsa-miR-302d-3p
- hsa-miR-302e
- hsa-miR-3135b
- hsa-miR-324-3p
- hsa-miR-3652
- hsa-miR-3666
- hsa-miR-372-3p
- hsa-miR-373-3p
- hsa-miR-374a-5p
- hsa-miR-374b-5p
- hsa-miR-4295
- hsa-miR-4430
- hsa-miR-454-3p
- hsa-miR-4671-3p
- hsa-miR-4696
- hsa-miR-4707-3p
- hsa-miR-4772-3p
- hsa-miR-4775
- hsa-miR-504-3p
- hsa-miR-512-3p
- hsa-miR-519a-3p
- hsa-miR-519b-3p
- hsa-miR-519c-3p
- hsa-miR-520a-3p
- hsa-miR-520b-3p
- hsa-miR-520c-3p
- hsa-miR-520d-3p
- hsa-miR-520e-3p
- hsa-miR-5693
- hsa-miR-5698
- hsa-miR-590-3p
- hsa-miR-6499-3p
- hsa-miR-6759-3p
- hsa-miR-6890-3p
- hsa-miR-8080
- hsa-miR-891a-3p

microRNA set: SEC23B
